Hereditary cryohydrocytosis with reduced stomatin
Homo sapiens, Orphanet rare diseases and associated genes

A rare hemolytic anemia characterized by combination of neurologic features, such as psychomotor delay, seizures, variable movement disorders, and hemolytic anemia with stomatocytosis, resulting in cation-leaky erythrocytes, pseudohyperkalemia, hemolytic crises and hepatosplenomegaly. Cataracts are also a presenting feature.

Identifier: ORPHA:168577
Parent terms: is a Rare syndromic intellectual disability without multiple congenital anomalies/dysmorphic syndrome; is a Hereditary stomatocytosis

Associated genes (1):
- SLC2A1 (solute carrier family 2 member 1): disease-causing germline mutation(s), PMID:21791420
